Disease: meningitis
Species: Homo sapiens
Database: Rat Genome Database disease ontology annotations
Description: A central nervous system disease that is characterized by an inflammation of the pia-arachnoid meninges. It can be caused by growth of bacteria, fungi, or parasites within the subarachnoid space or by the growth of bacteria or viruses within the meningeal or ependymal cells.
Identifier: DOID:9471
Synonyms: meningitides; pachymeningitides; pachymeningitis
Parent terms: is a central nervous system disease; is a Inflammation
Child terms with annotated genes: viral meningitis (16); meningoencephalitis (8); fungal meningitis (3); aseptic meningitis (2); bacterial meningitis (43)
Evidence codes: EXP inferred from experiment; IAGP association of genotype and phenotype; IEP expression pattern; ISO sequence orthology

Genes annotated directly (20):
- SASH3 (SAM and SH3 domain containing 3): IAGP from ClinVar PMID:25741868
- DOCK8 (dedicator of cytokinesis 8): IAGP from ClinVar PMID:25741868
- C8A (complement C8 alpha chain): EXP from CTD PMID:9759902
- CRP (C-reactive protein): EXP from CTD PMID:14513990
- MEFV (MEFV innate immunity regulator, pyrin): IAGP from ClinVar PMID:16378925
- IGF2 (insulin like growth factor 2): IEP PMID:7521338
- FARS2 (phenylalanyl-tRNA synthetase 2, mitochondrial): IAGP from ClinVar PMID:25741868
- C8B (complement C8 beta chain): EXP from CTD PMID:8098723
- GSTP1 (glutathione S-transferase pi 1): IEP PMID:9262228
- HCN1 (hyperpolarization activated cyclic nucleotide gated potassium channel 1): ISO PMID:19409968
- CHI3L1 (chitinase 3 like 1): ISO PMID:29391024
- IKZF1 (IKAROS family zinc finger 1): IAGP from ClinVar PMID:25741868
- CCR3 (C-C motif chemokine receptor 3): ISO PMID:19887061
- COL5A2 (collagen type V alpha 2 chain): IAGP from ClinVar PMID:25741868
- HCN2 (hyperpolarization activated cyclic nucleotide gated potassium and sodium channel 2): ISO PMID:19409968
- SCN2A (sodium voltage-gated channel alpha subunit 2): IAGP from ClinVar
- SH2D1A (SH2 domain containing 1A): IAGP from ClinVar
- PLAU (plasminogen activator, urokinase): IEP PMID:20584616
- LRP2 (LDL receptor related protein 2): IAGP from ClinVar PMID:24406863
- PLAUR (plasminogen activator, urokinase receptor): disease progression, IEP PMID:21971819

Further genes annotated to more specific terms (66):
ACHE, ADAM17, AIF1, ALB, AQP4, ATM, BCHE, BDNF, C9, CAMP, CD274, CD46, CFP, CLEC12A, CNP, CXCL1, CYSLTR1, CYSLTR2, FCGR2A, FCGR3A, FCGR3B, IDO1, IFNAR1, IFNGR1, IL21R,
IL33R, IL4R, IL6, INA, IRAK4, IRF7, IRF9, ITGAM, LGALS3, LGALS9, LGALS9C, MARCO, MBL2, MIR146A, MMP13, MMP2, MMP9, NCR1, NFKB1, NFKB2, NGF, NOD2, NTRK2, PARP1, PDCD1,
PLAT, POLDIP2, RELA, S100B, SELP, SERPING1, SLC11A1, STAT1, STAT2, TLR2, TLR4, TLR7, TLR9, TNF, TREM1, WAS
